Organism: Homo sapiens
Source: Alliance of Genome Resources disease annotations
Evidence codes: IAGP association of genotype and phenotype

Associated genes (1):
- GET4 (guided entry of tail-anchored proteins factor 4): implicated, IAGP

Disease: congenital disorder of glycosylation type IIy
A congenital disorder of glycosylation type II that is characterized by poor overall growth and global developmental delay with impaired intellectual development and that has material basis in compound heterozygous mutations in the GET4 gene on chromosome 7p22.
Identifier: DOID:0051052
Synonyms: CDG2Y; CDG IIy; CDGIIY
Parent terms: is a congenital disorder of glycosylation type II; is a autosomal recessive disease
